parvovirus
Homo sapiens, Harmonizome dataset GeneRIF Biological Term Annotations

Set type: biological term
Association: gene-biological term associations from literature-supported statements describing functions of genes
Measurement: association by literature curation

Genes (14):
CASP3 CASP9 CD93 CDKN2B EPOR HIF1A HLA-DRB1 ITGB1 PIAS3 RPA1 SMAD4 SMN1 STAT3 STAT5A
